Organism: Homo sapiens
Source: Harmonizome dataset Klijn et al., Nat. Biotechnol., 2015 Cell Line Gene Expression Profiles
Set type: cell line
Association: gene-cell line associations by differential expression of gene across cell lines
Measurement: gene expression by RNA-seq

High expression (1030):
CAPN3, ANKRD39, ALMS1P1, ORC4, XPNPEP1, GPR19, BCLAF3, RTF2, RAB27A, LOC100130157, PDCD7, RPE, STIP1, KNOP1, CDK2, FAHD2B, TLNRD1, PLEKHA5, VEGFB, RAB38, LYRM2, RAB7A, CFAP61, TMEM138, MITF,
MAPDA, TUBB4A, SEMA4C, ZCCHC9, NPL, MESD, APOLD1, SLC24A5, GPM6B, GSTO1, TPPP, PATL1, CSRP2, VPS18, RIMOC1, FEN1, ETV5, MICOS10, UBAP1L, PNLDC1, UBL3, RCN2, PSEN2, NR4A3, IQCK,
ZC3H13, BEST1, GGA1, SLC5A4, PKLR, TCFL5, TSPAN10, SRBD1, HEXA-AS1, SAMM50, LRGUK, SLC25A13, RHOQ, TMEM177, MC1R, TMEM230, SRRD, TIPIN, IVNS1ABP, TTYH3, MRPL35, SLC19A2, HMGXB4, TEKT4P2, CATSPERE,
MKKS, FMN1, ZNF385C, MGME1, METTL9, PARVB, PKD1L1, DPH3P1, PALB2, SDHAF2, NDUFA6, CDPF1, BCAS3, GYG2, ZNF697, USE1, CTNNB1, ELOA-AS1, RTCB, COMMD4, LOC100128130, PRKD3, VPS33B, PET117, ANKRD54,
C5orf22, ARSG, C1QTNF3, HPS4, TTC23L, CHCHD6, POMP, MLANA, H2AZ1, TSLIG3B, LINC01588, PMEL, STX3, BTBD10, R3HCC1L, DRG1, HMG20A, DET1, MYEF2, MYLK3, STXBP1, GPR161, YWHAH, NCK2, ATP6V1E1,
ZCCHC17, STX7, RANBP10, BOLA3, DNAJB7, ZNF749, PTPN9, SPG21, KIF17, PLXNC1, ESF1, OAZ2, DEPDC5, SS18L1, MNS1, BMPR2, AP1S2, ANXA5, KANSL1L, NOP10, FGFBP3, MAD2L1BP, MIR3911, BLM, CDC16,
PDE4B, CEMP1, RNF185, ZNF70, GEMIN6, AQP6, ASAH1, LDB3, HEXA, VEPH1, RPAP1, GEMIN8P4, DDTL, OIP5-AS1, DERA, B3GLCT, FOXRED2, SLC31A1, DDT, UTP11, MORN2, MIR611, TDRD3, SEPTIN4, ITPKB,
LONRF1, NDUFS1, LRRN4CL, RASSF3, MYH10, WDR81, ACSL3, EID1, SHTN1, NAV2, IMMT, USP53, SMS, PHF5A, CERK, NANS, TM4SF19, RPEL1, PIR-FIGF, TBC1D16, ZBTB24, SNAPC5, RRAGD, DPH3, MPV17,
ECHDC1, NARS2, SLC16A6, PIR, CREM, PTP4A1, TM4SF19-DYNLT2B, AASS, MIR4742, MOB3B, CIAO2A, MRPS11, GLMP, KLHL10, SMUG1, PSMA7, FASTKD5, RENBP, SNRPD3, GPR3, RMDN2, CCDC171, CYTH3, NRBF2, PLEKHO2,
DDB1, DAB2, KCNAB1, UBE2L3, IDH3A, ZBED8L, DBIL5P, GPRC5B, CATSPER2P1, ZDHHC11B, ELOA, MICOS10-NBL1, TSN, HSPBAP1, ATP5MF, LOC100506562, TXN2, TRPT1, ZFYVE16, FNTB, TRMU, NIFK-AS1, MIX23, TRMT6, ZSCAN21,
WDSUB1, TNKS2-DT, RAMAC, TOMM22, LOC148709, MDH1, COX7B, MIMS2, C2orf76, ATP6V1F, HS1BP3, FYN, VPS53, MYO10, PANK2, RAB6B, PINX1, CTSA, FN3K, ANP32A, GK, XRCC6, ULK4, MT-TL2, MIR3605,
COMMD9, CDC45, MFAP1, DSTYK, SEMA6A, MIEF1, ITGA7, PEX26, MINAR1, SORBS1, PHACTR1, C3orf49, UQCR10, COIL, AMZ2P1, MRPL40, LOC100506713, CDC6, DLEU2, ZKSCAN5, CYB561A3, CRTC3, GOLGA7B, KIF23, ANKRD23,
COQ3, LPAR6, MT-TS2, ATP6V0E2, ABCD1, TPT1-AS1, COX5A, ST13, ATPAF1, LOC100130357, CA14, GTF2F2, AMDHD2, LLPH, POLR2G, COX8A, YTHDF2, ORC6, SECISBP2L, FASTKD3, ST7-OT3, BLOC1S6, OSBPL9, CHURC1-FNTB, SMIM30,
CCDC43, BCAN, FASTKD2, C15orf40, PBRM1, DHX33, ACYP1, BHLHE41, LYSET, TIMMDC1, LAMTOR5, TTYH2, RPP30, PAAF1, HSDL1, SIRPA, MIR635, LRRC57, FAHD2A, MBP, BCAP29, SPRING1, ITGA9, TDRD7, MTFMT,
TMEM223, PNPLA3, SKIC8, CLPX, HDDC2, NUP50, ATP5MF-PTCD1, UBAC2-AS1, VPS33A, MORF4L1, ANP32AP1, TBC1D7, ST7, ADSL, AHCYL1, CD63, LOC100507554, ZNF620, TMEM258, BFAR, WIPI1, PDCL3, MCM8, ESR2, FKBP1A,
UBB, GNPDA1, PRXL2A, MIR1292, CITED1, APOO, GBA1, SNAP23, MYO9B, BCL2L13, ST7-AS2, ADO, CDK17, MTFP1, SF3A1, PLEKHH1, TFIP11, LOC100506544, NBL1, PSMC2, NANP, LZIC, ARPC1A, SFXN3, FAM174B,
NCKAP5L, AURKAP1, NIN, CNP, RNFT2, ZNF267, TPRKB, KCNAB2, EGR2, TRMT10C, ZSCAN29, GPATCH11, GPAT4, MYO5A, GRAMD4, MMADHC, POLR2F, LOC100510710, USP48, CHCHD3, SLC24A1, QDPR, ISG20, TOM1, GBA1LP,
POLR2M, MGC16275, PSMD6, OTUB1, ASIP, MEN1, RNF144A, MCAT, RWDD3, ALDH9A1, CFAP251, RAP2B, VAT1, TANGO2, UBL7, LOC100134091, CEBPZOS, COPS2, IL6R, SPNS1, OPHN1, ACSBG1, MICAL1, TRAK2, QTMAN,
XPO1, ABCG5, CEACAM1, FARP2, TNFRSF14, NDUFAF1, FTO-IT1, CTNS, UBE3A, DBI, SRP14, TMEM117, MRPL30, NCAPH, HEY1, BNIP2, SHROOM2, WBP11, SLC25A4, RSRC1, INTS14, DNAH17, GPATCH3, RGS9BP, CIB2,
ATOX1, LAMTOR3, NDUFAF5, CLDN20, LOC100652897, BTBD1, HHAT, BIN3, SLC38A7, AGAP11, UCK1, WDR46, LOC728715, ZNF106, DYNC2LI1, DEXI, GMNN, ACOT7, H4C5, FAM167B, GANAB, RAD51, MPI, COPS7A, LOC100506282,
SGSM3, DENND2D, OPN1SW, SLIT1, FAXC, HSPA12A, METTL23, RPS6KA2, RPA1, CDYL, SLC26A4, GDPD5, C1QTNF3-AMACR, ZBED3-AS1, PARK7, ENO2, FAM86C1P, SUGCT, CROCC, STRADB, DUT, DLD, LOC100134368, LINS1, ZC3H10,
ILKAP, GPR137B, XRN2, PARN, DEMA1, ITPA, SDHB, UAP1L1, IFT81, ACAT2, TNS1, SPAG17, PRDM15, CELF6, RAB1A, TRMT112, TMEM266, DIPK1B, FHOD3, SNU13, VAMP3, PACSIN2, USP54, MAPRE1, AMACR,
TP53INP2, SNUPN, PPM1H, TOMM7, MIR658, SNX4, ZNF322, FBXO7, PPM1K, RBMXL1, SORT1, SHC4, USP50, TGFBRAP1, SNORA71E, DOCK7, SMIM8, IL17D, VPS54, SPCS2P4, SLC1A4, GAS2L3, VGF, MRPL48, LCMT2,
SNORD118, RBX1, THOC5, WSB2, PCOTH, TRIB2, MAP3K11, ZKSCAN2, GREB1, ULBP3, AGAP3, DGUOK, SETMAR, THOC7, CSKMT, MAPK1, GATB, SDC3, NR4A1, TMEM170B, PHC2, SETD9, IFT56, EMILIN2, RBM19,
KLHL41, TMCC2, VPS11, NUFIP1, RSPH9, MTCH2, SNRPB2, NOP56, FRMD5, HIGD1A, PGAP6, SUCLG1, RMI2, TNFRSF19, MERTK, MT-TH, BBS5, MIPEP, TMEM60, RDH12, LIPT1, RRAGC, LOC100506302, ESD, KLHL27,
PEBP1, RMND1, MT-TG, SYTL2, EIF5B, IL16, ATP6V0A1, CLCN7, PARD6G, NHSL1, TPCN2, SPCS2, ZNF197, ZNF622, CCDC50, SNRPD2, NAALAD2, SLC25A17, LAMTOR1, ARPC1B, FNIP2, TMEM17, CRNKL1, SMYD4, UFD1,
SERHL, MED15, CREBL2, USP8, SETDB2, MINDY2, SPRED2, ACP5, TRIP4, MIR4263, BRD7, GTF2H1, FLACC1, TMC3, ACSL1, MTIF2, ATP5F1E, IMMP2L, SNX9, FRG1BP, MRPS5, ENO4, DDX1, TMC6, THUMPD3,
PPIB, IL11RA, GTSE1, ADD3, PIP4K2A, MRPL46, NEDD9, FANCB, TNFSF13B, GOLGA4, SNX22, ADAM10, RCCD1, TSPAN3, CARD14, FAM89A, THADA, ATP5MK, PLEKHA4, RPF1, FAM81A, DTNBP1, H4C3, SRP14-DT, FARP1,
RAB30-DT, NOL12, CHAF1B, MCAM, KCNN1, PDK3, SLMO2-ATP5E, PLD1, ZNF343, CCDC181, CCND1, SASH1, CPEB2, HADHB, FCMR, NUDC, PFDN6, FGD4, TNRC6B, POLR3K, UNC45A, PIK3R4, ATP5MC1, ARPP19, SMIM12,
DSN1, LRRC39, SLC25A16, WDPCP, SEC22B, HSPA4, STKLD1, DMXL2, SERPINF1, ZFAND5, ST6GALNAC2, UBOX5, OSTM1, MAP6D1, NDUFAF4, PITPNB, CEBPZ, CD68, L3MBTL2, LOC642236, NSMCE3, FAM161A, IQCC, TUBB2A, TTC39A,
PPARD, GPNMB, MCF2L, SF3A3, SNRNP35, COPS8, NCBP2, SLC49A4, FNDC3A, CLASP1, CPNE5, PLSCR1, ARL2, HADHA, SGK1, RAB20, CDS2, C22orf15, MLH1, EIF3J, SELENOK, KIAA0930, FIS1, PLGRKT, CPSF4L,
NELFCD, PGK1, EDC3, WDCP, RDM1, INKA1, CISD1, LDLRAD3, XXYLT1, FKBP2, C1QTNF9B, EIF3D, FANCI, MXI1, BCL2A1, KCNIP2, WDR12, POMGNT1, SLC23A2, GPAM, TRAPPC2L, UQCRC1, PSME3, SIRAL2, H2AC12,
ATP1A1-AS1, ARHGAP31, ZFYVE19, ZCCHC3, DHRS11, ECM1, NHSL1-AS1, CTSB, FXR1, FEM1B, PIGA, ZC3HC1, ZSCAN5A, POLR3F, CCDC167, DPH6, MIR1182, TSGA13, RAB3IL1, CENPW, CHST11, PLEKHG1, ADIPOR1, ATP5PB, SMIM29,
KCNJ13, STAMBP, ZC2HC1C, CTSZ, XYLB, PMS2P4, NDUFB5, IFT88, SLC25A30, FABP3, LOH12CR2, SLC22A1, MCC, SNRPG, SEPSECS-DT, IDH1-AS1, LOC100506804, AP5S1, XPO4, TAMALIN, MCM5, GRK3, NKD1, RILPL1, WDR26,
GDF11, TIMM10B, HPS5, EPS15, ANKDD1A, TYRO3, SYCP3, LOC100506014, AZIN2, SDF2L1, MPZ, HDDC3, NPIPB4, TRIM32, ZSCAN20, SNX1, METTL6, FMC1, DCPH1, M6PR, TMEM161B-DT, GSTP1, ATP6V1B2, ATP6V1C1, MTFR1L,
FIG4, YWHAH-AS1, STK4-DT, RRP8, NDUFB3, SVIP, ZNF362, AEBP1, KLHL22, PAG1, SNN, RBBP7, C1orf216, SLC25A33, RTCA, CABLES1, SNX30, CIAPIN1, NUP93, RARS2, AAAS, INCENP, INPP5F, TPP1, UQCRH,
MAP3K15, LINC01816, UNC50, CC2D1B, GAB2, PPFIA1, RAB3A, SCARB1, PCNA, AK2, IGSF8, RCAN1, CDIP1, TMEM51, NOL4L, PRPF19, ATP1A1, MTURN, DIP2B, EIF4A3, ARMC2, ESCO1, LRCH3, MRPS16, HSP90AB2P,
SDCBP, MRPS31, HAUS8, EMC4, RHEB, MSI1, ETV1, FAHD1, RFC4, GTSE1-DT, CCDC136, OSBPL1A, EGFL8, LOC100132352, LOC729603, ENTPD3-AS1, TPMT, WBP11P1, NOAZFP, DNAJB11, YWHAB, ETS1, MAFF, RMRP, ST3GAL5,
MIR639, KRABD2, DENND10P1, TRA2B, IFTAP, INPP4B, TYW5, ATP6V1D, DHX36, ZNF326, LOC100506354, ZNF394, MTRR, TSLIG2, DYDC2, NDRG3, MED4, VPS35, FAM149B1, UVRAG, PDHA1, RBL1, ZDHHC6, RFLNB, SDHAP1,
ZNF726, CLK3, CYSTM1, DHX57, BLOC1S1, RRP7A, LOC100506207, IGSF3, SSBP1, FAM86DP, AAGAB, SLC7A5P1, CHAMP1, STARD7, TBC1D22A, DGCR11, CNTD1, NUDT22, GZF1, CLN5, CPQ, NIFK, PROS1, GCAT, LONP2,
LOC100507577, TEKTIP1, PCBP1, PHOX2A, SFXN4, EXOSC8, CDC25A, STARD13, NRAS, KRABD4, AKAP7, TMEM268, PSMA4, ASPNAT, ATM, MAP4K2, EIF3L, GNPTAB, UCHL5, PDIA3, MTPN, METTL2B, LUZP6, KLF9, SNHG21,
RASGRF1, LOC100127974, CELA2B, DENND10, PDRG1

Low expression (561):
TBC1D3, FAM193B, PRKAR1A, F8, UBAC1, CEL, CLCF1, SLC6A9, FLJ38717, ZNF33A, VOPP1, CATSPER3, TAS1R3, MIR4315-2, ZNF425, GSE1, USP2-AS1, ZNF75D, CHD5, GHRL, KIAA0825, CCDC122, U2AF1L4, CCM2, SPATA32,
ICOSLG, OTUD4, GOLPH3L, NFKBIA, LINC01061, N4BP3, MIR4800, TEX22, ACADVL, VAV2, GCSAM, MARCHF8, LOC100131655, TOR3A, SAP30L, C4A, ABCA17P, CLK4, DRD4, OSBP2, DYNLT2, CACNB2, PCNX1, SUSD1, SIPA1L1,
ATP8B3, C15orf62, ARTN, FAIM, PROSER3, DGKD, ZFTRAF1, ECHDC2, DERL1, B3GNT4, MSLN, C1RL, MXD4, C4B_2, ELF4, RAB11B, ZER1, LOC100130548, TRIM16L, CCDC125, ARHGAP33, MIR4315-1, VPS13B, MAP4K5, LMNTD2,
ARR3, MIR590, LOC100288846, KEAP1, LOC692247, DCTN1-AS1, TGM1, EVI5L, C1RL-AS1, EPC1, MIR4653, ZNF837, TPBG, ZNF354A, LARP4B, LOC100128653, ZFAND4, CCNY, SEC16A, DCST2, LEAP2, KCNJ5-AS1, TTYH1, WAC, SLC9A7,
SPPL2B, LOC100507131, MXRA8, ZNF607, SLC38A2, CXCR5, LOC100134822, SH3GLB2, H2BC20P, ESAM, BCL3, C4B, ABCA7, WDR44, ADCY4, TCEA3, HECTD4, ZNF674, SMCR8, GALNT7, MIR548AA1, YIPF2, KMT2B, GTF2I, PTPA,
TTC7A, KIFC2, IGIP, STK38, SLC16A13, DICER1-AS1, MIR186, SPEG, PSENEN, ANAPC2, SNORA84, AMH, SLC16A8, MIER2, MIR3651, LPAR2, LOC100128908, LOC100131132, TMED1, COL4A4, FTCD, GP1BA, CLDND2, IRAK2, SNED1,
DLG5-AS1, R3HDM4, COX7A1, ADAM8, MLH3, YME1L1, LOC100288152, AIG1, ZNF653, FSCN2, OXCT1, CCDC85C, LOC401127, MIR3153, TEN1-CDK3, PPP1R16A, PCGF3, CARMIL2, SMPD4, LOC100129033, MZT2B, MIR637, ATP2C2, PLIN4, LRRC75B,
TNFRSF10A-DT, PAPPA, ICA1, APLP2, CPSF1, TMEM238, RAP1GAP2, LOC100132240, SLC38A1, PODXL, MAF1, ATL1, APBA3, PHACTR2, NAAA, EPS8L2, ANGPT2, ZHX1, ELL, MBTPS1, GPER1, LOC100507487, GMDS-DT, SYBU, GPRASP1,
MIR93, SMAD1, PHPT1, INTS6L, VMO1, UPF1, RUFY1, HCST, PROB1, AQP3, RNF224, PEX13, MIR4754, KIF5B, ARRDC3, HNRNPA3P1, SCML2, PLCH2, AGAP5, MIA2, DNPEP, BRD3, LEKR1, SYN1, SPTLC1,
PLEKHG6, GOSR1, LNPEP, RAPGEF3, SLC2A8, SCARNA17, PSD4, CCZ1, SCNN1D, PHKA1, HIC1, MIR324, METTL25B, ZFP90, MIR4469, SUSD6, WWC3, RAD50, ANKRD19P, FAM120A, CENATAC, CAMSAP3, TNXB, CARNS1, SSC5D,
LIN37, RAB42, ZNF253, AP1G2, MFNG, B4GALT1, STPG3-AS1, CLSTN3, JAKMIP3, CCDC191, SLC22A5, DAGLB, PEAR1, NBPF12, C19orf38, GRIN3A, CREBZF, NEURL1B, RHBDL1, CENPV, TNFSF13, EPB41L4B, JRK, RPL8, ZDHHC9,
FOXH1, ZNF563, MIR3936HG, MAP3K14-AS1, PGAP3, HECTD1, CUTALP, ECE2, GPX3, SHARPIN, ZNF117, NRN1L, ZBTB7B, CDC37L1, SNORD14E, LOC284600, SLC10A3, NFKBID, AGO2, GREP1, TTN, PCDHB10, CPE, TESK1, MIR4746,
SNORD14D, GLG1, KLHDC9, CYTH2, ASMTL, DEDD2, B4GALT7, ZNF524, KRCC1, SLC4A8, TTN-AS1, H2AC6, SDHAF4, FGFRL1, PACS2, CYSRT1, PSEN1, CAMK2G, ZMIZ2, MAP3K21, STEAP2, RAP2C, BTBD7, FHIP1B, PCBD2,
MAPK9, ATF5, TNK1, GSDMA, C1QL3, SPSB3, ACE, MCL1, PCDHB9, GPX2, GCNT1, ZP3, SLC25A41, SNORD103A, TMEM25, SPG7, SLC52A2, PRSS27, PODNL1, BLTP1, DLG4, CRABP2, UBXN4, GNRH2, MIR564,
ITGB2, PCF11, SLC20A2, HPX, TANK, TOR1B, BCKDHA, SLC4A9, C17orf107, WDR62, GALNT6, TEN1, TNIP1, CASD1, AMMECR1, RAB18, DYRK1B, SCAMP1, ADIRF, DOLPP1, RHBDF2, PKD1, TMEM259, PRRC2B, STIM2,
C1orf53, SPRED3, TP53I11, JUNB, ADAMTS13, DENND3, WDR38, LYG1, MZF1, LRRC37A6P, TOR1A, VEZT, TRIM72, ZSCAN30, MIR3176, ZNF239, ABCA3, C5, NAPSA, SACK1G, PLXNB2, R3HDM1, CDC42SE2, CHMP1A, EOLA2-DT,
GPLD1, ZNF250, IRF3, ARL5B, CHST5, GCN1, NCOR2, RNF44, LOC100130547, CYP1B1, PPP3CA, TUBA4A, EXD3, IFITM1, MIGA2, CFLAR, SPINT2, CERS6, ZNF833P, PPP1R13L, GLIDR, PKP3, ARRDC1, ANKLE2, MIR548D1,
ARFGEF1, MUC6, SETD7, SLC22A20P, FLNB, SLC39A9, PPP1R12C, GPRASP3, GPR108, RHOU, LASP1NB, WDR37, FBXL8, ERV3-1, SMG1P7, SRGAP3, LOC100131691, GAA, DNAJC10, MIR4751, ERMAP, YY1, CLINT1, DIAPH1, LMBRD2,
CA13, ZMYND11, ZFAND2B, EHMT1, TBC1D10C, BCL2L15, MEGF6, STK26, NRARP, CPD, OGT, TRAPPC10, CCDC183, CCDC163, DGAT2, ARHGEF37, MPZL3, RHBDD1, S100A14, BARD1, ATP11C, GDPD3, LIPH, SLC5A3, RCE1,
REM2, TFR2, ARMCX5-GPRASP2, MYLK2, HEXD, MRI1, LOC100289495, KDM2A, IRF1, TOP6BL, RIN2, TBL2, NOL3, LINC00999, PNPLA2, DIP2A, SLC19A1, TNFAIP2, HOOK2, PAWR, FAM131B, ZNF623, TREX2, P4HTM, JKAMP,
LOC100507053, MAP2K7, NELFB, CDK14, RPL23AP64, LOC644936, TVP23C, AGAP6, PCYOX1L, ABCA12, G2E3, SNORA65, NOTCH1, RASA1, CATSPERQ, SDHAF1, ALCAM, ORC2, SNORD20, MYH15, MRPL55, CRTC2, LOC100129484, RABGGTA, CBX5,
DPH7, BCL9L, HNRNPA0, CFAP57, GRHL3, CPT1A, SLC6A6, CRAMP1, ANKMY1, MMP25, SUN1, PLEKHN1, LOC100506235, CHST7, SOX9, UBXN6, MIR1909, SYNE4, GCHFR, IL32, WDR75, TTC17, MAPK8IP3, SCCPDH, CDHR5,
PNMA1, NEK11, ATP8B1, SLC12A2, HDAC7, SCNN1A, RPL13, FLJ32255, PLAC8, STAC3, GMPR2

Gene list: 624 MEL
Human melanoma cell line. (BRENDA Tissue and Enzyme Source Ontology, BTO_0002951)
